GO term: negative regulation of mitotic metaphase/anaphase transition
Species: Candidozyma auris
Database: Gene Ontology annotations
Description: Any process that stops, prevents, or reduces the frequency, rate or extent of the cell cycle process in which a cell progresses from metaphase to anaphase during mitosis, triggered by the activation of the anaphase promoting complex by Cdc20/Sleepy homolog which results in the degradation of Securin.
Identifier: GO:0045841
Synonyms: down regulation of mitotic metaphase/anaphase transition; down-regulation of mitotic metaphase/anaphase transition; downregulation of mitotic metaphase/anaphase transition
Parent terms: is a regulation of mitotic metaphase/anaphase transition; is a negative regulation of mitotic nuclear division; is a negative regulation of mitotic cell cycle phase transition; is a negative regulation of metaphase/anaphase transition of cell cycle; is a negative regulation of mitotic sister chromatid separation
Regulates: negatively regulates metaphase/anaphase transition of mitotic cell cycle
Child terms with annotated genes: mitotic spindle assembly checkpoint signaling (3)
Aspect: biological process
Evidence codes: IEA electronic annotation

Genes annotated directly (2):
- B9J08_004346: acts upstream of or within, IEA
- B9J08_005136: acts upstream of or within, IEA

Further genes annotated to more specific terms (3):
- B9J08_000404
- B9J08_001348
- CJI97_002048
